GO term: U4/U6 snRNP
Species: Homo sapiens
Database: Gene Ontology annotations
Description: A ribonucleoprotein complex that contains the extensively base paired small nuclear RNAs U4 and U6, a heptameric ring of Sm proteins associated with U4, the Lsm2-8 heptameric ring complex associated with U6, as well as several proteins that are unique to the U4 snRNP or U6 snRNPs, some of which remain associated with the U4/U6 snRNA both while the U4 snRNP is free or assembled into a series of spliceosomal complexes.
Identifier: GO:0071001
Parent terms: is a spliceosomal snRNP complex
Aspect: cellular component
Evidence codes: IDA direct assay; NAS non-traceable author statement

Genes annotated directly (20):
- LSM2 (LSM2 homolog, U6 small nuclear RNA and mRNA degradation associated): part of, NAS PMID:14685174
- LSM3 (LSM3 homolog, U6 small nuclear RNA and mRNA degradation associated): part of, NAS PMID:14685174
- LSM4 (LSM4 homolog, U6 small nuclear RNA and mRNA degradation associated): part of, NAS PMID:14685174
- LSM5 (LSM5 homolog, U6 small nuclear RNA and mRNA degradation associated): part of, NAS PMID:14685174
- LSM6 (LSM6 homolog, U6 small nuclear RNA and mRNA degradation associated): part of, NAS PMID:14685174
- LSM7 (LSM7 homolog, U6 small nuclear RNA and mRNA degradation associated): part of, NAS PMID:14685174
- LSM8 (LSM8 homolog, U6 small nuclear RNA associated): part of, NAS PMID:14685174
- PPIH (peptidylprolyl isomerase H): part of, IDA PMID:9570313
- PRPF3 (pre-mRNA processing factor 3): part of, NAS PMID:14685174
- PRPF31 (pre-mRNA processing factor 31): part of, NAS PMID:14685174
- PRPF4 (pre-mRNA splicing tri-snRNP complex factor PRPF4): part of, NAS PMID:14685174; IDA PMID:25383878; IDA PMID:9570313
- SART3 (spliceosome associated factor 3, U4/U6 recycling protein): colocalizes with, IDA PMID:12032085 | part of, NAS PMID:14685174
- SNRPB (small nuclear ribonucleoprotein polypeptides B and B1): part of, NAS PMID:14685174
- SNRPD1 (small nuclear ribonucleoprotein D1 polypeptide): part of, NAS PMID:14685174
- SNRPD2 (small nuclear ribonucleoprotein D2 polypeptide): part of, NAS PMID:14685174
- SNRPD3 (small nuclear ribonucleoprotein D3 polypeptide): part of, NAS PMID:14685174
- SNRPE (small nuclear ribonucleoprotein polypeptide E): part of, NAS PMID:14685174
- SNRPF (small nuclear ribonucleoprotein polypeptide F): part of, NAS PMID:14685174
- SNRPG (small nuclear ribonucleoprotein polypeptide G): part of, NAS PMID:14685174
- SNU13 (small nuclear ribonucleoprotein 13): part of, NAS PMID:14685174
